CDC5L human tf ARCHS4 coexpression
Homo sapiens, Enrichr library ARCHS4 TFs Coexp

Set type: genes whose expression correlates most with the named gene across public RNA-seq samples
Resource: http://amp.pharm.mssm.edu/archs4

Genes (299):
AACS, ABCB5, AC004386.4, AC007389.1, AC008686.1, AC016708.2, AC019109.1, AC067940.1, ADCY9, ADGRF3, AGMAT, AKR1B10, AL135787.1, ALYREF, AMH, ARGFX, ARGFXP1, ARHGAP5, ARIH1, ATP5MC3, BAG2, BAGE2, BLCAP, BLTP3A, BPNT1,
BRAT1, BRCA2, BRMS1, BROX, BTN3A2, C12orf57, C19orf48P, CASP10, CCAR1, CCL1, CCNL1, CCT2, CCT3, CCT5, CDC25C, CDC6, CDK19, CDKL1, CEBPE, CENPN, CEP78, CHAF1B, CHEK1, CHML, CHST5,
CIP2A, COA5, COG8, CRELD2, CSKMT, CTC-360G5.8, CTD-2369P2.10, DACT3, DBP, DDB1, DDX19A, DDX25, DDX39B, DKC1, DNAJB5P1, DPP9, DSN1, DUSP9, ECT2, EEF1A1P11, EEF1A1P13, EEF1A1P19, EEF1A1P25, EEF1A1P29, EEF1A1P33,
EEF1A1P4, EEF1A1P5, EEF1A1P6, EEF1A1P9, EFCAB12, EIF4A1, EIF4A2, EIF4BP7, EMX2, EXO1, FCGR2A, FEM1A, FGF8, FKRP, FSD2, GBP1P1, GCLM, GCM1, GGA1, GINS1, GMPS, GNL3, GSR, GTF2H2C, GTF2IRD2,
H1-1, H1-2, H2AC11, H2AC12, H2AC17, H2AC19, H2AC21, H2AC4, H2AC8, H2BC11, H2BC12L, H2BC15, H2BC17, H2BC18, H2BC26, H2BC3, H2BC4, H2BC5, H2BC7, H2BC8, H2BP1, H3C1, H3C10, H3C11, H3C12,
H3C13, H3C14, H3C15, H3C2, H3C3, H3C6, H3C7, H4C1, H4C14, H4C15, H4C16, H4C2, H4C5, HAUS5, HES7, HINT3, HSPB9, ID1, IL6STP1, KCNJ2, KCNJ3, KCNMB4, KIF11, KIF14, KIN,
KLHL5, KLLN, KRT17P8, KRT18P33, KRT8P11, KRT8P9, LLNLR-304A6.2, LRP3, LRRC37A, LSM3, MAGED4, MAPK9, MARVELD2, MASTL, MATCAP2, MCM10, MCM8, MELK, MEMO1, MGA, MITD1, MIX23, MLLT3, MMACHC, MND1,
MRPL11, MRPL42, MRPS23, MTFR1, MTHFD2P1, MTRNR2L3, MYO10, NAA15, NCAPG, NDUFS7, NKAPD1, NME1, NOP56, NOP58, NR1H4, NUP155, NUP43, OSBPL10, PAQR5, PCDHGA1, PDGFA, PFAS, PGAM5, PGBD4, PGPEP1,
PLAG1, PLCD4, PLCXD1, PLEKHA3, PLEKHJ1, POLR3A, PPEF2, PRMT7, PROSER3, PSPH, RAB12, RABGGTB, RANBP1, RBBP7, RBMX, RIF1, RIMBP3B, RMND5B, RNF150, RNY4P13, RP1-34B20.21, RP11-113I24.1, RP11-140L24.4, RP11-154D6.2, RP11-169K16.8,
RP11-250H24.2, RP11-302I18.1, RP11-354K4.1, RP11-480G7.2, RP11-524L6.2, RP11-570L14.1, RP11-613E4.5, RP11-701H24.9, RP5-875O13.7, RPL23A, RPL5P6, RPL7L1, RPS6KB2, RPSAP36, RPSAP48, RRP36, RSRC1, RTL1, S1PR3, SACK1A, SAMD13, SCAND2P, SCAND3, SENP2, SERPINB10,
SETP5, SIAE, SKA1, SKP2, SLC24A4, SLC25A48, SLC4A8, SMLR1, SNHG32, SNHG33, SPDYE2, SPPL2B, SUMO2P6, SUZ12P1, SYCP3, TAF1D, TIMM50, TMEM107, TOMM5, TRIM6-TRIM34, TRIM72, TSPAN10, TTI2, TTK, TTL,
TUBD1, U91328.2, UBA2, UBAP2, UNC13C, USP8, VDAC1P8, WBP1, WDR31, WDR72, WDR74, ZNF277, ZNF302, ZNF354B, ZNF414, ZNF546, ZNF587, ZNF623, ZNF638, ZNF75A, ZNF774, ZNF850, ZSCAN5A, ZYG11A
